IMMUNE REPONSE TO SMALLPOX (SECRETED IFN-ALPHA)
Homo sapiens, Enrichr library GWAS Catalog 2025

Set type: genes mapped to variants associated with a trait
Resource: https://www.ebi.ac.uk/gwas

Genes (27):
- ATP10A (ATPase phospholipid transporting 10A (putative))
- ATP8A1 (ATPase phospholipid transporting 8A1)
- BMP4 (bone morphogenetic protein 4)
- CNTRL (centriolin)
- COL4A4 (collagen type IV alpha 4 chain)
- DAPK1 (death associated protein kinase 1)
- DIP2C (DIP2 acetate--CoA ligase C (putative))
- DNAAF10 (dynein axonemal assembly factor 10)
- ECSCR (endothelial cell surface expressed chemotaxis and apoptosis regulator)
- ELAC1 (elaC ribonuclease Z 1)
- KCND3 (potassium voltage-gated channel subfamily D member 3)
- LPP (LIM domain containing preferred translocation partner in lipoma)
- LTBP1 (latent transforming growth factor beta binding protein 1)
- MAMLD1 (mastermind like domain containing 1)
- MNAT1 (MNAT1 component of CDK activating kinase)
- NLRP13 (NLR family pyrin domain containing 13)
- NLRP8 (NLR family pyrin domain containing 8)
- OR2H1 (olfactory receptor family 2 subfamily H member 1)
- PHEX (phosphate regulating endopeptidase X-linked)
- PTCHD1 (patched domain containing 1)
- RAB14 (RAB14, member RAS oncogene family)
- SGK1 (serum/glucocorticoid regulated kinase 1)
- STING1 (stimulator of interferon response cGAMP interactor 1)
- TENM1 (teneurin transmembrane protein 1)
- TIMELESS (timeless circadian regulator)
- UBE2D2 (ubiquitin conjugating enzyme E2 D2)
- ZNF827 (zinc finger protein 827)
